Organism: Homo sapiens
Source: Human Phenotype Ontology gene annotations

Genes with this phenotype in their diseases (2):
- ALDH5A1 (aldehyde dehydrogenase 5 family member A1): succinic semialdehyde dehydrogenase deficiency (OMIM:271980)
- ABAT (4-aminobutyrate aminotransferase): Gamma-aminobutyric acid transaminase deficiency (ORPHA:2066, very frequent)

Phenotype: Increased level of gamma-aminobutyric acid in urine
Elevated concentration of gamma-aminobutyric acid in the urine.
Identifier: HP:0500253
Synonyms: Increased urinary excretion of gamma-aminobutyric acid (GABA)
Parent terms: is a Increased urinary non-proteinogenic amino acid level
